# RNF141

Organism: Homo sapiens
Source: miEAA, NPInter mature

microRNAs (136):
hsa-miR-520c-3p, hsa-miR-525-3p, hsa-miR-93-3p, hsa-miR-32-3p, hsa-miR-3163, hsa-miR-520b-3p, hsa-miR-487a-3p, hsa-miR-518a-3p, hsa-miR-4294, hsa-miR-380-3p, hsa-miR-362-5p, hsa-miR-590-3p, hsa-miR-196a-3p, hsa-miR-3138, hsa-miR-1197, hsa-miR-519d-3p, hsa-miR-106b-3p, hsa-miR-520a-5p, hsa-miR-10a-3p, hsa-miR-34b-3p, hsa-miR-126-3p, hsa-miR-758-3p, hsa-miR-320d, hsa-miR-154-3p, hsa-miR-29b-2-5p,
hsa-miR-522-3p, hsa-miR-21-3p, hsa-miR-520a-3p, hsa-miR-7-2-3p, hsa-miR-302d-3p, hsa-miR-374a-3p, hsa-miR-92b-3p, hsa-miR-1225-3p, hsa-miR-802, hsa-miR-548p, hsa-miR-3129-5p, hsa-miR-199b-3p, hsa-miR-155-3p, hsa-miR-1226-3p, hsa-miR-452-3p, hsa-miR-493-5p, hsa-miR-2355-5p, hsa-miR-520d-5p, hsa-miR-369-3p, hsa-miR-548k, hsa-miR-212-5p, hsa-miR-92a-1-5p, hsa-miR-644a, hsa-miR-194-3p, hsa-miR-3529-5p,
hsa-miR-425-5p, hsa-miR-23a-3p, hsa-miR-561-3p, hsa-miR-374c-5p, hsa-miR-890, hsa-miR-548u, hsa-miR-655-3p, hsa-miR-922, hsa-miR-527, hsa-miR-3139, hsa-miR-520e-3p, hsa-miR-767-3p, hsa-miR-329-3p, hsa-miR-192-3p, hsa-miR-373-3p, hsa-miR-320b, hsa-miR-665, hsa-miR-4735-5p, hsa-miR-497-3p, hsa-miR-199a-3p, hsa-miR-495-3p, hsa-miR-144-3p, hsa-miR-302a-3p, hsa-miR-135a-3p, hsa-miR-569,
hsa-miR-376a-5p, hsa-miR-526b-3p, hsa-miR-215-5p, hsa-miR-539-5p, hsa-miR-372-3p, hsa-miR-29a-5p, hsa-miR-224-3p, hsa-miR-124-3p, hsa-miR-4282, hsa-miR-301a-3p, hsa-miR-4307, hsa-miR-506-3p, hsa-miR-323a-3p, hsa-miR-450b-3p, hsa-miR-578, hsa-miR-7-1-3p, hsa-miR-186-3p, hsa-miR-199a-5p, hsa-miR-20b-3p, hsa-miR-371a-3p, hsa-miR-139-3p, hsa-miR-301b-3p, hsa-miR-25-3p, hsa-miR-363-3p, hsa-miR-891b,
hsa-miR-4644, hsa-miR-570-3p, hsa-miR-1206, hsa-miR-2053, hsa-miR-496, hsa-miR-18b-5p, hsa-miR-3666, hsa-miR-367-3p, hsa-miR-132-3p, hsa-miR-603, hsa-miR-576-3p, hsa-miR-199b-5p, hsa-miR-630, hsa-miR-216b-5p, hsa-miR-424-5p, hsa-miR-548m, hsa-miR-3202, hsa-miR-5688, hsa-miR-3145-3p, hsa-miR-137-3p, hsa-miR-488-3p, hsa-miR-1258, hsa-miR-338-3p, hsa-miR-320c, hsa-miR-106a-3p,
hsa-miR-1237-3p, hsa-miR-581, hsa-miR-4306, hsa-miR-651-5p, hsa-miR-130a-3p, hsa-miR-151a-3p, hsa-miR-185-3p, hsa-miR-302e, hsa-miR-520f-3p, hsa-miR-302b-3p, hsa-miR-543
